Organism: Gallus gallus
Source: Gene Ontology annotations
Aspect: molecular function
Evidence codes: IDA direct assay; IEA electronic annotation

Genes annotated directly (4):
- KCNJ6 (potassium inwardly rectifying channel subfamily J member 6): enables, IEA
- LOC429785: enables, IEA
- KCNJ5 (Potassium inwardly rectifying channel subfamily J member 5): contributes to, IEA | enables, IEA
- KCNJ3 (Potassium inwardly rectifying channel subfamily J member 3): contributes to, IEA | enables, IDA PMID:8626438; IEA

GO term: G-protein activated inward rectifier potassium channel activity
Enables the transmembrane transfer of a potassium ion by an inwardly-rectifying voltage-gated channel, where the inward rectification is due to a voltage-dependent block of the channel pore by a G protein. An inwardly rectifying current-voltage relation is one where at any given driving force the inward flow of K+ ions exceeds the outward flow for the opposite driving force.
Identifier: GO:0015467
Synonyms: G protein activated inward rectifier potassium channel activity; G protein enhanced inward rectifier potassium channel activity; G-protein enhanced inward rectifier potassium channel activity; G-protein-activated inward rectifier potassium channel activity; G-protein-enhanced inward rectifier potassium channel activity
Parent terms: is a inward rectifier potassium channel activity
